Organism: Arabidopsis thaliana
Source: Gene Ontology annotations
Aspect: molecular function
Evidence codes: IDA direct assay; IEA electronic annotation

Genes annotated directly (1):
- CSK (chloroplast sensor kinase): enables, IDA PMID:23754813

Genes annotated directly: enables, IEA (15):
At1g31672 AO1 CuAO1 AT1G31690 ndhK AT2G42490 AT1G31710 AT4G12280 nad7 AT5G11770 ndhH AT1G31490 AT3G43670 AT4G12270 AT4G12290

Further genes annotated to more specific terms (3):
- ndhD (NADH dehydrogenase subunit 4)
- AT4G17650 (Polyketide cyclase / dehydrase and lipid transport protein)
- nad4 (NADH dehydrogenase subunit 4)

GO term: quinone binding
Binding to a quinone, any member of a class of diketones derivable from aromatic compounds by conversion of two CH groups into CO groups with any necessary rearrangement of double bonds.
Identifier: GO:0048038
Parent terms: is a small molecule binding
Child terms with annotated genes: ubiquinone binding (3)
